regulation of anatomical structure morphogenesis
Rattus norvegicus, Gene Ontology annotations

Any process that modulates the frequency, rate or extent of anatomical structure morphogenesis.

Identifier: GO:0022603
Synonyms: regulation of morphogenesis
Parent terms: is a regulation of developmental process
Regulates: regulates anatomical structure morphogenesis
Child terms with annotated genes: inhibition of neuroepithelial cell differentiation (3); regulation of germinal center formation (10); regulation of gastrulation (15); regulation of mitochondrial fusion (19); regulation of somitogenesis (7); regulation of cell morphogenesis (243); regulation of angiogenesis (381); regulation of sprouting of injured axon (6); regulation of dendrite morphogenesis (107); regulation of axonogenesis (178); regulation of blood vessel remodeling (13); regulation of morphogenesis of a branching structure (68); regulation of dendritic spine morphogenesis (66); regulation of hair follicle placode formation (1); regulation of mitochondrial fission (35); regulation of neural crest formation (1); regulation of lymphangiogenesis (9); regulation of morphogenesis of an epithelium (76); regulation of artery morphogenesis (11); regulation of animal organ morphogenesis (99); negative regulation of blood vessel morphogenesis (164); regulation of optic nerve formation (1)
Aspect: biological process
Further genes annotated only to more specific terms: 961
Evidence codes: IEA electronic annotation

Genes annotated directly: involved in, IEA (14):
- AABR07001519.1
- Hgf (hepatocyte growth factor)
- Met (MET proto-oncogene, receptor tyrosine kinase)
- Mul1 (mitochondrial E3 ubiquitin protein ligase 1)
- Pgf (placental growth factor)
- Pik3cd (phosphatidylinositol-4,5-bisphosphate 3-kinase, catalytic subunit delta)
- Prkn (parkin RBR E3 ubiquitin protein ligase)
- Robo1 (roundabout guidance receptor 1)
- Robo2 (roundabout guidance receptor 2)
- Sema3a (semaphorin 3A)
- Sema3b (semaphorin 3B)
- Sema3d (semaphorin 3D)
- Sema3e (semaphorin 3E)
- Sema3g (semaphorin 3G)
